# HP_FOCAL_CORTICAL_DYSPLASIA

Organism: Homo sapiens
Source: MSigDB 2026.2.Hs, Human Phenotype Ontology

Focal cortical dysplasia. A type of malformation of cortical development that primarily affects areas of neocortex. It can be identified on conventional magnetic resonance imaging as focal cortical thickening, abnormal gyration, and blurring between gray and white matter, often associated with clusters of heterotopic neurons. [PMID:12707084]

Members (17):
DYNC1H1, TSC1, COPB2, TSC2, DEPDC5, COL4A1, CNTNAP2, PIK3CA, POMT1, NPRL2, DOT1L, MTOR, SCN3A, AKT3, SCO2, NUP133, NPRL3

Exact source: HP:0032046
